# SOX30 (SRY-box transcription factor 30)

Organism: Homo sapiens
Source: ChEA3 tissue library, retina
Content: genes co-expressed with the factor in samples of this tissue

Co-expressed genes (300):
MTND3P13 RP4-657M3.2 SPEM1 SLC25A36P1 SLC22A16 CCT7P2 OSTF1P1 GARIN3 PGBD4P2 TPPP2 LYPLA2P3 TERF1P5 AC073135.3 ANKDD1B TRIM51 OR7E117P OR12D3 SMIM23 RP11-35D5.4 GPX5 MTCO1P43 RP11-35N6.6 IGHVII-40-1 ZP2 OR8A1
RP11-338I24.1 RP11-692C24.3 OR4M2 IGHV3-32 RP11-507A3.1 NBPF22P PRSS3P2 OR5G4P KB-1582A10.2 OOSP1 OR2T5 AC009313.2 CUL4AP1 RP11-698E18.1 GLRXP1 CYP3A4 SOHLH2 OR2Y1 LL22NC03-23C6.15 TRIM60P5Y MTHFD2P2 AP001342.1 OR8K1 OR11J2P TRBV29-1
IGHV3-50 CLUHP2 RP11-468N14.3 RP11-627K11.5 HNRNPA3P8 NIP7P1 BUD31P1 MTND4P5 RP11-5P18.3 OR13C7 KLF18 RP11-701B6.1 RP11-118B18.3 KRT127P NBPF13P MTCO2P21 RP11-72M10.7 RP13-619I2.2 RP11-325K19.3 RP5-908D6.1 MTCO3P38 OR2W2P LCE6A AC007274.2 AC024082.3
OR5B2 AC125634.1 RP11-508N22.11 MTND6P16 PADI6 IGHV3-6 RP11-483E23.2 RP4-810F7.1 RP11-510P12.1 RPL23AP62 XXBAC-BPG13B8.11 TPD52L3 TCHHL1 MTCYBP17 MTND1P29 OR4D2 OR8B6P MEIG1 OR1S2 THAP12P9 OR4K17 MTATP6P25 TRAV23DV6 OR56A1 OPALIN
ADGRE4P SSX7 AC007322.1 SNRPGP7 MTND4LP5 RP11-339A11.1 IGKV2-10 BUB1P1 FAM177B OR52U1P PATE1 RP11-335L23.2 OR7A1P HNRNPA3P13 CT55 RP11-216M21.8 RP11-639F1.3 RP11-693N9.1 MTCO1P47 FAM197Y8 OR52J1P OR52B1P OFD1P5Y UBTFL2 CTB-88F18.4
CUX2P1 FAM197Y6 OR1L4 RP11-638L3.4 CTC-447K7.1 MARK2P10 KRT17P5 AC005477.1 AC062016.2 MROH2B RP1-152L7.9 HNRNPA1P24 RP11-707M1.9 OR2W1 RNASE9 OR2J4P SLC4A1APP2 RP11-170L3.6 NPHS2 MTND1P16 TARDBPP1 RP11-424I3.1 RP11-61G24.1 AC026150.6 AC010154.2
HEPACAM2 RP11-955H22.4 CH17-164J11.1 DGKK RP11-476J6.1 GU182353.5 GU182355.5 RP11-313I2.13 ELOCP4 TMEM167AP1 XXBAC-BPGBPG34I8.2 KRTAP19-7 OR5M11 AC009091.1 OR8G1 RP11-157L3.3 E2F4P1 MRPS21P2 OR2G3 KRTAP4-6 GOLGA6L22 ANKRD34B RP11-747H12.1 RP11-986E7.2 OR52B4
OR9M1P P2RY10 RP3-407E4.3 TRDJ3 COX5BP8 HNRNPRP2 ADCY10 ZNF736P5Y RP11-573M3.4 SAGE3P OR10J7P TUBAP1 GNG5P5 OR5B17 IFNW1 DAZ4 IGLV4-3 HSPD1P15 OR2AI1P BCORP1 OFD1P11Y ICA1 EMX1 CEACAMP3 MTND2P32
CTB-60E11.11 UBE2V1P4 RP11-44F14.4 OFD1P12Y RP11-408E5.4 PRAMEF22 BCL9P1 RBMY2EP ENAM AC112198.1 PABPC1P8 GTF2IP2 CT45A5 SLC13A1 MTND1P2 RP11-15P13.1 NOSTRIN CD34 RP11-25D10.1 VN1R12P MESTP4 RP11-61D1.3 ZNF519P1 RP3-393P12.1 CHIAP3
IGHVII-51-2 GAPDHP50 CTC-436K13.4 OR1L3 DEFB132 RP11-550A18.1 OR9G1 OR11K2P MTCO2P7 KRT76 OR5BK1P OR5M10 PRDX2P4 PRAMENP CLEC5A OR8D1 FDPSP6 ARHGEF15 CTD-2046J7.1 RP11-186O14.7 SPATA31D2P SIGLEC17P GLULP4 TSPY3 HSFY7P
HSFY8P PNPLA4P1 RP11-219H23.2 RP11-485B17.5 RP4-655L22.5 TSPY25P LMO2 TSPY4 OR52M2P CST12P LIPM KIF18BP1 RP11-656G20.1 IGHVII-31-1 RP4-724P12.2 ROPN1 ARPP21 OR10G2 GPRC6A RP11-56P9.11 LSM1P2 OR10H4 RP11-137F15.1 ANHX TMT1AP1
RP11-618I10.4 AE000660.21 CTD-3073N11.7 RP11-133L14.2 RP11-19P22.2 TRAPPC2P8 AC079987.2 SLC5A4P1 CYP2AC1P AC104843.4 RP4-560B9.5 RP11-505K1.1 CYP2C44 AC012078.2 USP17L24 USP17L25 USP17L26 RP11-962G15.2 UBTFL1 OR52E7P TRAV26-2 CMA1 OR3D1P RP11-323C15.1 IGKV3OR2-5
